Myc-Max complex
Sus scrofa, Gene Ontology annotations

A transcription factor complex that consists of a heterodimer of the bHLH-ZIP proteins Myc and Max.

Identifier: GO:0071943
Parent terms: is a RNA polymerase II transcription regulator complex
Aspect: cellular component
Evidence codes: IBA biological aspect of ancestor; IEA electronic annotation

Genes annotated directly (2):
- MYC (MYC proto-oncogene, bHLH transcription factor): part of, IBA; IEA
- MYCN (MYCN proto-oncogene, bHLH transcription factor): part of, IEA
